Transcription factor: FAM170A (family with sequence similarity 170 member A)
Species: Homo sapiens
Database: ChEA3 tissue library, endocrine glands
Content: genes co-expressed with the factor in samples of this tissue

Co-expressed genes (300):
AMYP1, KRTAP5-3, RP11-341B24.3, RP11-427G18.1, CTD-2008P7.7, IGLVIV-64, MTCO3P20, OR5BC1P, AP000403.3, CYCSP53, DNM1P50, RPL17P45, SUMO2P2, OR5M2P, OR7H2P, HMGN2P16, AC011513.3, RP11-142I2.1, GOT2P5, CLUHP8, NFU1P1, CTD-3187F8.7, ARL5AP2, OR4F6, RPL26P3,
DNM1P24, RAC1P6, AC009947.5, RP11-583F24.5, RP11-260A9.1, RP11-349A22.2, RP13-539F13.2, TUBA3GP, OR4C49P, PRAMEF13, TMEM225, RP11-78E6.1, RP4-614C10.4, NEUROD6, MED15P3, RPL5P31, AC007204.3, RP11-167N4.5, MMD2, OR5H15, RP11-496I2.4, OR1N1, CTB-31N19.2, OR6C66P, DPPA3P1,
PASD1, KHDC1L, GJA8, SBK2, RP11-424E7.6, AC066692.3, LRRC74A, PRAMENP, EQTN, FUCA1P1, OR10J1, RP11-697E2.9, ACOD1, ICE2P2, OR4A6P, OR52Y1P, OR51A1P, MTCO2P20, AC144838.2, RP11-321E2.7, HNRNPA1P19, MIPEPP2, RP5-1119A7.11, NHERF4, C18orf63,
RP11-615I2.3, CPNE6, OR13C1P, IGHV3-75, OR7E110P, IGLV3-12, KRT18P45, RP11-321E2.9, ZDHHC20P1, RP11-515C16.1, NBPF13P, RP11-536C10.20, RPS26P43, RP11-321E2.8, RPL7AP25, RP11-640M9.4, MED15P5, LCN1, MCHR1, USP17L3, DNM1P32, ARL6IP1P1, AC090505.5, IGKV1OR9-2, RP11-430K21.2,
RPS23P2, USP17L18, TRGV8, NPM1P11, RP11-14J16.1, LCN8, OR7E8P, RP11-402P6.13, IGKV1OR2-1, RP11-545G3.2, CYP26C1, NKX6-3, IRX4, OR1H1P, HNRNPA1P60, HNRNPKP1, POU4F2, BTNL3, SYCE3, EN1, AC064853.3, GUCA1A, CH17-164J11.1, OR10J3, AC073135.4,
NOBOX, FAM86LP, B3GAT3P1, RP11-810P12.1, PRAMEF14, IGLV4-3, FADS2B, GPR179, RP11-479F13.1, MYO5BP1, KHSRPP1, IGKV1D-33, USP17L1, TBC1D3P3, ATP5MC1P8, MARK2P9, IL17REL, RPL29P30, GAPDHP47, DMRTC1, CTC-559E9.12, RPL36AP45, RP13-254B10.1, WIZP1, RP11-428J1.2,
C8A, RP11-119H12.3, SLC25A6P3, COX6CP16, CTD-2266L18.1, ADAMTS8, RP11-388M20.7, OR13D3P, AL121578.7, THAP12P4, CCNB2P1, HMGB3P21, KCNK16, IGKV1OR10-1, SPHKAP, CTB-167G5.3, AC004893.10, FAM197Y7, UBQLNL, USP17L17, IGLL1, C5orf58, RP11-686G8.1, OR6C74, ALG1L13P,
TREML3P, KRT17P5, HNRNPA1P57, IGLL3P, USP17L15, RP11-551L14.7, CREB3L3, C9orf50, APOC4-APOC2, CCL4L2, SLC4A1APP1, MRGPRX3, OR13D1, SCDP1, PMS2P6, NEFHP1, DUX4L18, RP11-401E5.2, RP11-411B10.4, TMEM132C, CCL25, AANAT, NODAL, OLIG3, GPRC5D,
RP11-529J17.3, ZSWIM3, RP11-411B10.5, SPDYE7P, RPL6P12, DPPA3P2, RP11-1099M24.8, KRT73, FNDC8, PROKR1, RXFP3, HPX, SPATA31F3, AC130360.7, KLK8, RP11-490K7.4, PHB1P20, HLA-DRB6, RP11-153M7.1, RP11-295P22.2, CLCN1, UBE2L4, DMRTA2, ACR, VSIG10L,
PPIAL4F, CT476828.20, RP11-17M15.2, SAMM50P1, CH17-53B9.2, DNAH8, CDC27P1, SRMP2, CPA1, WBP1LP2, RP11-33A14.3, GRK6P1, RP11-315D13.1, FAM166AP7, DUX4L26, CHRNB2, PCDHGA4, USP41P, FAM197Y8, NR2E3, CTAGE11P, KCNH1, RUFY4, CPNE9, HMGB3P20,
PM20D1, CIMIP5, KRTAP5-4, AGXT2, SCN5A, ELOCP31, RP11-154P18.2, TECTB, ABC13-47488600E17.1, SLC13A2, XXBAC-BPG111L9.8, KRTAP10-11, KRT17P7, KIF25, CA7, RP11-111F5.2, RPS5P7, CT476828.21, CT476828.5, RP11-402P6.12, RP11-536P16.5, RP11-62G11.1, LLNLR-304A6.2, PPIAP19, ZNF812P,
CNTN2, PDZD9, CCKBR, PRICKLE3, TMEM187, NUTM2F, RP11-552F3.12, FUT3, NBEAP3, NBPF17P, MICOS10P3, UNC119, PSG10P, ZNF33BP1, GLYCTK, DUX4L17, CCDC74A, AF277315.13, HMGB1P46, SLC47A1P1, DUSP13B, OVCH2, RP11-727A23.1, RP11-646I19.1, BRAFP1
